regulation of DNA stability
Saccharomyces cerevisiae S288C, Gene Ontology annotations

Any process that modulates the stability of DNA.

Identifier: GO:0097752
Parent terms: is a regulation of biological quality
Aspect: biological process
Evidence codes: IMP mutant phenotype

Genes annotated directly (2):
- RIF1 (DNA-binding protein RIF1): involved in, IMP PMID:27820830
- SIR2 (NAD-dependent histone deacetylase SIR2): involved in, IMP PMID:27820830
